Gene set: tooth disease
Species: Homo sapiens
Database: Harmonizome dataset DISEASES Text-mining Gene-Disease Association Evidence Scores
Set type: disease
Association: gene-disease associations from automated text-mining of biomedical literature
Measurement: association by text-mining

Genes (1090):
AMELX, IL1B, AMELY, DEDD, MMP8, PAX9, MMP20, ENAM, SERPINF2, MSX1, DSPP, TNFRSF11B, IL1A, HSPB7, TNFSF11, AMBN, TNF, MMP1, CD79A, IL6, CRP, TLR2, SMARCA4, TLR4, CTSC,
MMP9, CXCL8, SMARCA2, LTF, MCM8, KLK4, TIMP1, ACP3, SACK1H, TUFT1, MMP2, ALPL, ALPG, ALPP, CD4, FN1, MMP3, CSN1S1, GUSB, ELANE, AXIN2, LPO, DLX3, GPI, MPO,
MMP25, PTGS2, HSPD1, CST4, JMJD6, MMP13, LYZ, WDR72, CTSK, FAM20A, BMP2, IBSP, CCL2, CAMP, ICAM1, IL1RN, COL1A2, CTSG, IL10, GIN1, IL4, BGLAP, FCGR2A, TIMP2, NFATC1,
TGFB1, RUNX2, WNT10A, IRF6, HEBP1, CNNM4, ALB, JUN, AMTN, GOT1, TRIM25, GOT2, IL17A, CNOT8, MMP14, ROGDI, CA8, VDR, EDARADD, SPP1, KLK11, COL1A1, CALCA, MAPK8, FGF2,
CD68, NT5M, DEFB4A, CTSB, CEMP1, DEFB1, RALA, PLG, PDGFB, C5AR1, GLT6D1, MSX2, OPRPN, ODAPH, CTRL, TAS1R2, MGAM, CXCL10, SOD2, DEFB103A, BMP4, KCNK6, CA9, ANGPTL6, CAT,
NOTCH1, OSM, ITGAM, F2RL1, TAC1, CA6, TSPO, DEFB103B, LYZL2, DEFA3, DCN, SLPI, CCL3, ANTXR2, ADSL, CCL20, FPR1, FOS, SERPINB2, IL18, DMBT1, AMY1C, AMY1A, AMY1B, SELE,
FDPS, CTSS, CCN2, HMGN2, CD19, SP7, ANKRD54, FERMT1, NFAT5, EDA, TGFA, TREM1, BGN, LAP3, FGF7, S100A8, TNFRSF11A, HMOX1, PTH, KNG1, HSP90AB2P, CASP3, VCAM1, ITGAL, NPS,
DEFB104B, GFRAL, KRI1, INS, S100A9, TRAF6, CCL13, STATH, HBA2, CCR5, MUL1, CALCR, FKBP10, SPARC, MCAM, SERPINA1, CD83, IRAK1, RBSN, GJA1, DPP7, PCNA, CTNNBIP1, FOXP3, BSG,
CST3, SERPINH1, CCT8, MMP7, BPIFA2, FLNA, GDF5, LBP, MUC7, SERPINA5, HEXD, TF, NOD1, KPNA4, HRAS, CCL5, GAPDH, CD40, TLR9, UBXN8, TMEM54, SELL, DLX5, OR4M2, CKAP2L,
LIAS, CST1, HBA1, BMP3, WDR7, CSF2, MNX1, BRINP3, CRTAP, IL11, CLPB, CD86, DEFA1B, DEFA1, TMEM258, CTSL, AGER, ARPP21, PTGES, P3H1, KPNA5, BCOR, HPR, PITX2, PRTN3,
MPZ, MYD88, DCSTAMP, DMP1, TLR1, CD40LG, C1QB, CD209, CTSD, TWSG1, SLC24A4, HLA-C, IL23A, TNC, DUSP23, IL2, NLRP2, HMGB1, MORN2, RETN, TNFRSF1A, LEP, GDF11, CDIPT, OCSTAMP,
ARHGAP6, BMP7, HAX1, ITGB6, OSBPL10, CCT3, CXCR2, TRPV1, MBOAT7, FMO1, UTP3, DLX4, LTA, CARD17P, NFKBIA, MTM1, HGF, CNNM1, SSC5D, ACTG1, COL17A1, IL12B, MOAP1, STAT1, NLRP3,
RPS6KA2, KCNK1, ATE1, SMOC2, AIM2, MPPED2, NAMPT, IL1R1, AKT1, THSD7B, ACTB, ABHD12B, AP3B2, CLDN15, CD69, MTF1, HTN1, NOVA2, NELFCD, GP2, HP, RHBDL2, DPP4, TBX21, TNFSF14,
CD80, AJAP1, OPN3, DNAH8, ABO, MEPE, PTGER4, PLAU, AIRE, GC, AKAP13, ZNF22, ITGB2, LHX6, IL6R, HLA-A, GATA3, NHS, PTGS1, GPC2, C3, CTLA4, FBXO38, ACTR3, F2R,
CHRNA4, WHAMM, NFKBIL1, SOCS3, CXCL5, CCR1, CDYL, NFKBIE, MAPK3, SPG7, GLB1, NOS2, GPX1, CXCR3, FMOD, CP, PADI2, CCR2, LUM, SERPINE1, GPX5, PAXBP1, CLU, GPX4, PLAT,
WASF3, STAT3, CD34, P2RX7, ADGRE1, SRL, VEGFA, DNPH1, MGP, CAMTA1, FDCSP, ENO2, PARP1, ITGA11, TIMP3, CXCL1, IGF1, HDC, NR1I2, CD44, MMAA, ACAP3, FBN1, CXCR1, DPF3,
CDH1, SH3BP2, PRSS21, CASP8, CCN1, CST5, SOST, DECR1, THNSL2, NIN, CA2, NOD2, PTGES3, CCL4, F8, PPIA, IRAK3, PARP8, NCAM1, RAC2, PARP6, EPHA7, CAP2, APOE, VWF,
NFKBID, B3GAT1, CLCN7, FAM20B, RGS12, FGFR1, IL15, TIMP4, TGFB3, ECSIT, TBX22, DGKD, HS3ST3B1, FCGR3A, IL17F, TECR, LMBR1, CMA1, PRRC2A, FGF1, LPAL2, CHORDC1, FCGR3B, TNFRSF1B, TLR5,
MEP1B, GALNS, CA1, DMTF1, F12, KRT14, SELP, LAMB3, MMD, TUBB4B, CXCL12, SDC4, LY96, SEMG1, FBXO2, NPY, CLNK, OSCAR, DHRS2, OAZ1, MAPK14, PPIB, PAQR7, SLC9B2, KRT23,
SOS1, SIGLEC15, ANKS6, MIR146A, CALML3, OAT, SOS2, IL2RA, CD180, IL17RA, CSF1, ITGA2, RNPEP, FAIM2, CABIN1, SVIL, GDF7, DES, FASLG, TMLHE, AZU1, OSR2, CPM, CA5A, FGF3,
IFNGR1, OCLN, CHID1, MMP12, TXN, DNTT, CST2, ITGA6, TRPV3, KDM6B, SDC2, CD5, SLC36A3, TRPM3, ITPKA, CREB1, IMPA1, CCT6A, TSPAN7, IGHV3-30, BAX, CD1A, PADI4, FBL, IKBKE,
TGFB2, CCR6, MCF2, ITGB1, TIPARP, HSP90AA1, PTGES2, LACTB, THY1, FGFR2, PLA2G7, FERMT3, HSPG2, PXN, EED, VAMP3, VIP, MKLN1, CCL23, MIR203A, MUC5B, WARS1, PLA2G1B, ATP13A1, MSRB3,
THRB, CHDH, HACD1, PELI1, GFER, ODAM, ESR1, MAP1LC3A, A2M, CSPG5, NDUFA5, ANXA5, SMR3B, WDR20, CSF1R, DUSP26, SOX14, MAN2A1, ST13, SKP1, MMP26, ACER3, OSTM1, LAX1, IFT88,
CLCN5, ABR, SLC52A3, CACNA1C, KAT2B, KCNJ1, MEP1A, RIN2, SPSB1, TRPV2, NGFR, NCBP1, ZNF629, ZNF569, ZNF763, ZNF501, ZNF44, CNNM2, BCL6B, SNRPD2, CES3, CROT, KCNJ2, GNB1, PRDM16,
CSHL1, CMC1, FAM20C, GORAB, COPB2, SLC37A4, UROS, KCNK4, ABCC9, KCNK10, VPS11, GREM2, RAB4A, ANTXR1, TRPA1, FXYD1, NPB, SLC75A1, ZNF436, CSN3, CES2, PIMREG, OR5K1, SIL1, PDLIM7,
LAMC2, NCOA1, MAEA, GML, TRPV4, EVC2, SLC4A4, NT5C2, TRPM8, SLCO2A1, TMEM245, ENTPD2, ZKSCAN7, ATP6V0A1, HAVCR1, FOXM1, SPAG5, PLA2G6, MMP16, IGHA2, FBN2, BMP1, DCT, COLEC12, COPB1,
FGF10, ITGA5, SLAMF7, FCAR, RBMS1, AGRN, MIB2, MMP10, CES1, TNKS, SIX2, HAND1, SLC2A10, FURIN, SCN8A, SACS, CPEB1, LOX, FAT1, ABRA, SCN10A, RHOU, GRHL2, SLC71A1, BCORL1,
CSN2, CD7, P2RX3, CDH5, BAG6, LMBRD1, CTNNAL1, DIO2, DNAJC5, MIB1, PDLIM1, PSTPIP1, PRPS1L1, IL6ST, FLNB, DCD, IK, TAF8, SOCS2, RPL7, AOC2, FANCB, FIS1, ITSN1, ADGRB1,
MYBPC1, HMX2, CYP2C9, MDK, WNT5A, LEFTY1, NPY5R, TAS2R38, CD38, CROCC, HAND2, PGRMC1, DKK1, PRB2, ITGB4, IGFBP5, FPR2, PER3, DPYS, VCAN, TFIP11, CLEC2A, ACTN2, DTNA, RPAP3,
GALNT3, ERCC8, MARCO, USB1, ATP6V0A2, TIA1, CLDN11, BACE1, SENP6, CERT1, PCNT, GZMK, PLCB1, DSTN, KLK5, POU2F1, ARHGEF12, GNAT3, NPY1R, ESRRB, PEPD, CNGA3, PIK3CG, CCL3L1, CLEC4C,
FEV, NKX2-3, SHF, SLC20A2, WDHD1, CMAS, LRRC38, CTPS1, ASIC2, INA, LGMN, RNASEH2A, PTHLH, CFB, ASPN, IL1R2, EIF2AK3, NARS1, DSC3, SRR, ADAMTS4, WNT11, DLX1, KCNA5, SMS,
PDZK1, ALDOC, AKR1A1, GLO1, FOLH1, SMAD3, LHX8, GLI3, EIF2S1, SCN3A, PTGIR, OFD1, DUOX1, ABCC4, TMBIM6, GPX3, MIR221, KRT8, TGM2, ARHGEF7, SMPD3, MLF1, WNT8A, HMGCR, PDHA1,
SCN4A, INHBA, PGF, PC, AURKA, COX4I1, PPAN, ATG4C, HOXB2, TCF4, SOCS5, BPIFA1, GLA, PRSS50, CNOT1, ZNF135, BCL6, ADAM8, CXCL2, SPINK5, SPA17, GRIK4, AOC3, CA10, MFN1,
HRC, ERCC6, MANBA, KLK7, WRAP73, CAP1, UHRF2, COX5A, XBP1, KPNA3, CEACAM7, PYM1, FBLL1, ERAS, ZNF675, IGF2BP1, WNT6, NCR2, NEK4, WNT9B, FCGR1A, RAD51B, BOP1, NRXN3, CMKLR1,
FGF5, ZBTB48, PEF1, BMP6, SPRY4, ENO3, IL34, SHH, TRPS1, IL13, TACR1, IDUA, TFG, CNTNAP1, SERPINF1, SP6, SAT1, NRG1, NLRP6, NAGPA, CILK1, CASP9, MYOM2, DVL2, FLCN,
FGF20, TGM1, COL2A1, SLC17A5, ITM2B, INHA, IL19, CHMP2A, SPRY2, GNAS, CASP6, WNT3, SLC23A1, NFIC, CCL11, PLD2, CCR3, ERN1, STAC, IDH2, ATG7, DHH, TBX1, WNT10B, IKBKG,
BIN3, IDH1, HMX1, GFAP, MSLN, MAP9, SBDS, MMP28, MICA, CDKN2D, DLL1, COL3A1, NANOG, GLS2, HES5, IL12RB2, AAAS, SPRY1, ATG5, DUOX2, LCN1, SMAD7, MIXL1, REXO1L1P, ABCB1,
CCL7, PTER, FYN, PRF1, KRT17, CIITA, SRSF2, PER1, INSC, THBS2, AKR1B1, ITGAV, AR, UCP2, BSN, CYP2R1, MED12, HSF4, TRIM37, AREG, IFNL1, DKKL1, TMEM51, POU2AF1, RRM1,
USP9X, MRPL58, GPC1, ALDOB, GRAP2, APPL1, UST, PRPS1, GZMB, CDKN2B, HYLS1, ALK, XPNPEP1, FOXC1, ODC1, GART, DDIT3, TNFSF13B, MAP2K1, DCXR, APOH, AZGP1, HLA-DRB4, EPHA4, H2BC26,
H2BC18, NADK, H2BC1, H2BC5, H2BC9, ATAD3A, LARS1, CSF3, ALLC, FLAD1, ARHGAP1, TRPV6, ALDOA, LPP, LMNA, IL12A, LDHAL6A, FST, MED28, H2BC7, H2BC4, PIGR, PLCG1, KIF5B, TCIRG1,
MASP2, NELFE, DOCK8, CHI3L2, AGPS, LAMP3, COL4A1, CD1D, SLC2A1, AIFM1, ESAM, TMPO, LAMA2, GADD45B, TYR, MUTYH, KRT10, LCP1, IFNGR2, CHD1L, CCNB1, COTL1, CHGA, CCL4L2, TMEM131,
FUT4, RCAN1, FZD1, B2M, CXCL11, PTK2B, TP53, GAGE12F, AMBP, SRSF1, GLI2, CCL4L1, HLA-DRB1, CA14, NOL3, COMP, ECI1, CAV1, MAP3K5, CD33, FCGR2B, DYNLT1, NIPBL, IRF8, B4GALNT2,
CXCL3, NPEPPS, COL18A1, ADAMTS2, STAT6, YME1L1, LMX1B, NAGA, RTN4R, CR1, HGFAC, WNT3A, SMAD2, KMT2A, PITX1, THPO, F11R, MOGS, ETS1, NF1, SIRT1, GPANK1, STAM, EGR3, S100A2,
SRPX2, HIF1A, CA3, SNRPD1, NPTXR, CSF2RB, GLUL, FGF23, CLDN16, IL33, GALE, CSTA, CA13, RGS10, HPX
